# structural constituent of postsynaptic intermediate filament cytoskeleton

Organism: Bos taurus
Source: Gene Ontology annotations
Aspect: molecular function
Evidence codes: IBA biological aspect of ancestor; IEA electronic annotation

The action of a molecule that contributes to the structural integrity of a postsynaptic intermediate filament cytoskeleton.

Genes annotated directly (2):
- INA (internexin neuronal intermediate filament protein alpha): enables, IBA; IEA
- NEFL (neurofilament light chain): enables, IBA; IEA

Identifier: GO:0099184
Parent terms: is a structural constituent of cytoskeleton; is a structural constituent of postsynapse
